ATP-dependent protein disaggregase activity
Drosophila melanogaster, Gene Ontology annotations

An ATP-dependent molecular chaperone activity that mediates the solubilization of ordered protein aggregates.

Identifier: GO:0140545
Parent terms: is a ATP-dependent activity; is a protein-containing complex destabilizing activity
Aspect: molecular function
Evidence codes: ISS sequence or structural similarity

Genes annotated directly (1):
- Vps4 (Vacuolar protein sorting 4): enables, ISS
